GO term: charged-tRNA amino acid modification
Species: Dictyostelium discoideum
Database: Gene Ontology annotations
Description: The covalent alteration of an amino acid charged on a tRNA before it is incorporated into a protein, as in N-formylmethionine, selenocysteine or pyrrolysine.
Identifier: GO:0019988
Synonyms: charged tRNA amino acid modification; charged tRNA modification; pre-translational amino acid modification; pre-translational protein modification; pretranslation protein modification; pretranslational amino acid modification
Parent terms: is a tRNA modification
Child terms with annotated genes: conversion of seryl-tRNAsec to selenocys-tRNAsec (1); conversion of methionyl-tRNA to N-formyl-methionyl-tRNA (1)
Aspect: biological process
Evidence codes: IBA biological aspect of ancestor; IEA electronic annotation

Genes annotated directly (1):
- DDB_G0286701 (hypothetical protein): involved in, IEA; IBA

Further genes annotated to more specific terms (2):
DDB_G0277347, sepsecs
